RIT1
Homo sapiens, miEAA, miRTarBase mature

microRNAs (3):
- hsa-miR-125a-5p
- hsa-miR-340-5p
- hsa-miR-218-5p
